PPP2CB
Homo sapiens, miEAA, NPInter precursor

microRNAs (3):
hsa-mir-181c, hsa-mir-181d, hsa-mir-421
